Organism: Macaca mulatta
Source: Gene Ontology annotations
Aspect: biological process
Evidence codes: IEA electronic annotation; ISS sequence or structural similarity

Genes annotated directly (1):
- TGFB1 (transforming growth factor beta 1): involved in, IEA; ISS

Genes annotated directly: involved in, IEA (5):
- BAG4 (BAG cochaperone 4)
- DMTN (dematin actin binding protein)
- THBS1 (thrombospondin 1)
- PRKCE (protein kinase C epsilon)
- ITGB1 (integrin subunit beta 1)

GO term: positive regulation of fibroblast migration
Any process that increases the rate, frequency or extent of fibroblast cell migration. Fibroblast cell migration is accomplished by extension and retraction of a pseudopodium.
Identifier: GO:0010763
Synonyms: positive regulation of fibroblast cell migration
Parent terms: is a regulation of fibroblast migration; is a positive regulation of cell migration
Regulates: positively regulates fibroblast migration
